GO0005391 sodium:potassium exchanging atpase activity
Mus musculus, miEAA, miRWalk GO mature

microRNAs (8):
- mmu-miR-190a-5p
- mmu-miR-205-5p
- mmu-miR-24-3p
- mmu-miR-26a-5p
- mmu-miR-425-5p
- mmu-miR-541-5p
- mmu-miR-7b-5p
- mmu-miR-9-5p
